# Pulmonary ams, Lung

Organism: Mus musculus
Source: singleCellBase
Tissue: Lung

Markers, PMID 32101596 (4):
- Itgax (integrin alpha X)
- Mrc1 (mannose receptor, C type 1)
- Pparg (peroxisome proliferator activated receptor gamma)
- Siglecf (sialic acid binding Ig-like lectin F)

Papers: Two waves of pro-inflammatory factors are released during the influenza A virus (IAV)- driven pulmonary immunopathogenesis
